# GO0046872 metal ion binding

Organism: Rattus norvegicus
Source: miEAA, miRWalk GO mature

microRNAs (14):
rno-miR-382-5p, rno-miR-30a-5p, rno-miR-30c-5p, rno-miR-290, rno-miR-30e-5p, rno-miR-30b-5p, rno-let-7e-5p, rno-miR-1-3p, rno-let-7e, rno-let-7a-5p, rno-miR-494-3p, rno-miR-130a-3p, rno-let-7d-5p, rno-miR-499-5p
